Organism: Mus musculus
Source: miEAA, GO Annotations indirect mature

microRNAs (1):
- mmu-miR-9-5p

microRNA set: sequestering of calcium ion (GO:0051208)
